GO term: retrotrapezoid nucleus neuron differentiation
Species: Macaca mulatta
Database: Gene Ontology annotations
Description: The process in which a relatively unspecialized cell acquires specialized features of a neuron whose cell body resides in the retrotrapezoid nucleus.
Identifier: GO:0061452
Parent terms: is a central nervous system neuron differentiation; part of retrotrapezoid nucleus development
Aspect: biological process
Evidence codes: IEA electronic annotation

Genes annotated directly (1):
- PHOX2B (paired like homeobox 2B): involved in, IEA
